# HOXC11 (homeobox C11)

Organism: Homo sapiens
Source: ChEA3 tissue library, muscle
Content: genes co-expressed with the factor in samples of this tissue

Co-expressed genes (300):
HOXC13, SIX2, HOXC6, ALPL, HOXC12, DEPDC7, HOXC4, LSP1, MYBL1, CPPED1, CD82, HOXA11, FERMT3, TMT1B, KRT8P14, LYPD6B, KCNH1, CAV1, DUSP4, BCL2L1, NRXN2, ZNF668, CDH15, CHRNA1, SEMA7A,
CUZD1, SLC31A2, HHAT, EN2, RUNX2, VAX2, PLAU, FTSJ1, STARD13, CAVIN2, RGMB, HOXC5, ARF6, DNAJB4, C1GALT1, CATSPER1, EMB, LDLRAD3, EPS8, TBC1D2, HOXB6, PTGER2, DLX3, ALOX15B, PLIN3,
AC010878.3, NLRP10, TNFSF4, PDGFC, PORCN, ADRA2C, TGFBRAP1, PPP1R14B, VCF1, DBH, MYOD1, ANTXR1, FADS3, VAMP8, B3GALT2, LCE3A, HOXB7, TMEFF2, CDK5R1, IFITM10, ALDH1A1, PLEKHA6, RAPSN, GGT5, GPRIN1,
PTPN12, SMIM3, ERFE, WDR5, AK5, DCLRE1B, CDC42EP3, AC009237.17, AC009238.7, SCN8A, TGFBR2, AK2, PON2, GNAZ, MZT1, STYK1, PPME1, ELL2P1, RP11-446E24.4, FAM3C, MICAL1, THSD1, CKAP2, UTP18, PPM1F,
POLA2, COMMD5, HEYL, DERA, SLBP, PNPLA3, SARDH, MTSS2, FYN, SNRPB, C9orf40, CYSRT1, C6orf15, LRRC46, S100A5, CD70, DCK, NRN1, PYGL, RP11-564D11.3, DIMT1, VAMP5, PTGES3, PRELID1, LRRC17,
RLN2, C6orf62, DYNC2I2, PRKD1, KLF5, CDH4, MTFR2, GRAMD2B, TMEM169, JPT1, RASA1, CDH13, HAS1, ARHGAP22, OLFML3, ADARB1, MT1L, NUF2, MYCL, JAM3, OR10A6, GPR153, TCF19, SAMD5, TMEM108,
NCAPG2, HNRNPA1P12, DMBT1, KRTAP1-5, RP1-302G2.5, ELAVL2, DOK3, RNF182, MLPH, MYEOV, PGF, HOXA1, BCAR3, STK32C, MIS18A, CNOT8, FEN1, MCTS2, SPACA3, MYCBP, MPP4, ARL6IP6, TRBV12-4, RHOA, UCK2,
PKM, GGH, RP11-834C11.12, NKRF, CCNE2, HMGB3P7, SH2B3, STC2, KPRP, ALDH3B1, AC008522.1, FN3KRP, CDCA5, NNMT, TTC24, S100A16, BORA, ERCC2, EIF5A, DEK, CDCA3, BIRC5, BID, SSB, RDH5,
KISS1, MORF4L2, ADAMTSL1, XRCC6, CNN3, RUMY2, MCUB, NOL11, PBK, UTS2R, CDC45, AQP3, HPRT1, GALNT7, PCNA, RUMY1, CCT7, ITGBL1, HPCAL1, MELK, C10orf55, CCND1, PDLIM4, NTM, RP11-423H2.1,
GLO1, ZBTB33, NAP1L5, ACTBP1, IGFBPL1, FAM3C2P, IFFO1, IL21R, RNASEH2A, CCDC15, YWHAE, CHST15, SRPX2, ASF1B, FMN2, PPP1R8, IER5, GNAT1, ZWINT, RRM1, NCAPD3, GAR1, RP11-382N13.3, SKAP2, RP11-295K3.1,
PSRC1, HMMR, RASGRF1, TRAIP, PRR16, FBXO5, ANXA2, TTC9, C1QL4, CENPU, OXSR1, TTC31, POP4, NEMP1, CENPQ, PURB, RPSA, MUSK, PAQR5, RCC1, MT2A, MOCOS, DLX4, TRIM60P18, SNRPA,
RP1-186E20.1, PHF5A, TDP1, RRM2, PIGCP1, RBM8A, KRT81, PIGK, SMC4, RFC3, STRAP, ADGRA1, MRTO4, AURKB, EOLA2, TMEM218, KRTAP1-1, FOXG1, ERLIN1, TAF5, ERCC6L, FANCG, HES6, CST6, KCNJ6
